Gene set: nicotine degradation IV Homo sapiens PWY66-201
Species: Homo sapiens
Database: Enrichr library HumanCyc 2016
Set type: genes taking part in a curated pathway
Resource: http://humancyc.org/

Genes (15):
- FMO1 (flavin containing dimethylaniline monoxygenase 1)
- UGT1A4 (UDP glucuronosyltransferase family 1 member A4)
- FMO3 (flavin containing dimethylaniline monoxygenase 3)
- INMT (indolethylamine N-methyltransferase)
- CYP2G1P (cytochrome P450 family 2 subfamily G member 1, pseudogene)
- FMO5 (flavin containing dimethylaniline monoxygenase 5)
- CYP2U1 (cytochrome P450 family 2 subfamily U member 1)
- CYP2S1 (cytochrome P450 family 2 subfamily S member 1)
- FMO6P (flavin containing dimethylaniline monoxygenase 6, pseudogene)
- UGT2B11 (UDP glucuronosyltransferase family 2 member B11)
- FMO4 (flavin containing dimethylaniline monoxygenase 4)
- FMO2 (flavin containing dimethylaniline monoxygenase 2)
- CYP2A6 (cytochrome P450 family 2 subfamily A member 6)
- AOX1 (aldehyde oxidase 1)
- CYP4X1 (cytochrome P450 family 4 subfamily X member 1)
